# regulation of monoatomic ion transmembrane transport

Organism: Sus scrofa
Source: Gene Ontology annotations
Aspect: biological process
Evidence codes: IBA biological aspect of ancestor; IEA electronic annotation

Any process that modulates the frequency, rate or extent of the directed movement of ions from one side of a membrane to the other.

Genes annotated directly (1):
- WWP2 (WW domain containing E3 ubiquitin protein ligase 2): involved in, IBA

Genes annotated directly: involved in, IEA (4):
CALHM1, KCNJ1, STOM, SCN10A

Further genes annotated to more specific terms (92):
A0A5G2QQF7, AFG3L2, AKAP6, AMIGO1, ANK2, APLNR, ATP1B1, ATP1B2, BPIFA1, CACNA2D1, CACNG1, CACNG6, CAPN3, CASQ1, CASQ2, CAV3, CBARP, CD19, CDK5RAP1, CEMIP, CLIC2, COMMD1, CXCL11, DIAPH1, DPP10,
DPP6, DRD1, EPO, F2, F2R, F2RL3, FKBP1A, FKBP1B, FXYD1, FXYD3, FYN, GNB2, GPER1, GRM6, HAMP, HRC, ISCU, KCNAB1, KCNAB3, KCNE1, KCNE2, KCNE5, KCNG3, KCNG4, KCNH2,
KCNIP1, KCNIP3, KCNK16, KCNQ1, KCNS1, KCNS2, MCUB, MMP9, MS4A1, NEDD4, NEDD4L, NPPA, NPSR1, OSR1, P2RX4, P2RX7, PCSK9, PLA2G1B, PLCG1, PLN, PML, PRKCE, PSEN2, PTK2B, PTPN3,
RANGRF, RYR2, SELENON, SLC31A2, SNCA, SPG7, SRI, TRDN, TRPC1, TRPC3, TRPV4, UBASH3B, UCP2, WNK1, WNK2, WNK3, WNK4

Identifier: GO:0034765
Synonyms: regulation of ion membrane transport; regulation of transmembrane ion transport
Parent terms: is a regulation of transmembrane transport; is a regulation of monoatomic ion transport
Regulates: regulates monoatomic ion transmembrane transport
Child terms with annotated genes: negative regulation of monoatomic ion transmembrane transport (17); positive regulation of monoatomic ion transmembrane transport (39); regulation of monoatomic cation transmembrane transport (92)
